Set: PMC2675843-cin-03-65.nxml--Down-regulated Genes
Species: Homo sapiens
Database: Enrichr library Rummagene signatures
Study: PMC2675843
Set type: gene sets mined from supplementary tables of open-access papers
Resource: https://rummagene.com/

Labelled down (52):
GABARAPL1 TFAP2A UMOD PAPPA GCH1 GABARAPL3 BDH2 DUSP9 DNAJC12 SLC4A1 SLC22A6 LSM3 RHCG GCSH KCTD1 ALDOB ATP6V1G3 ATP6V0A4 MT1X SFRP1 SPP1 ATP6V1B1 COLEC11 BDH1 CDKN1C
SCN3A VDR SCNN1B RASD1 HIGD1A SLC25A5 EHF MT2A CROT NPHS1 COXFA4 ACP3 CYP2B6 NAV2 SLC12A3 FGF9 PTPRO RCAN1 GCDH ERBB4 CLIC5 NPHS2 TFAP2B CHGB DACH1
PTH1R ITPR2
